# Frank-Ter Haar syndrome

Organism: Mus musculus
Source: Rat Genome Database disease ontology annotations
Evidence codes: IAGP association of genotype and phenotype; ISO sequence orthology

An otopalatodigital syndrome spectrum disorder characterized by megalocornea, multiple skeletal anomalies, characteristic facial dysmorphism (wide fontanels, prominent forehead, hypertelorism, prominent eyes, full cheeks, and micrognathia) and developmental delay that has material basis in homozygous or compound heterozygous mutation in the SH3PXD2B gene on chromosome 5q35.1.

Genes annotated directly (1):
- Sh3pxd2b (SH3 and PX domains 2B): IAGP from MouseDO; ISO from CTD; ISO from OMIM; 1 more

Identifier: DOID:0111789
Synonyms: BORRONE DERMATOCARDIOSKELETAL SYNDROME; Borrone Di Rocco Crovato Syndrome; FTHS; megalocornea, multiple skeletal anomalies, and developmental delay; Melnick-Needles syndrome, autosomal recessive; SH3PXD2B-RELATED CONDITION
Parent terms: is a autosomal recessive disease; is a otopalatodigital syndrome spectrum disorder; is a congenital heart disease; is a syndrome; is a skin disease; is a arthropathy; is a Developmental Disabilities; is a mitral valve prolapse
